Organism: Homo sapiens
Source: Harmonizome dataset HMDB Metabolites of Enzymes
Set type: metabolite
Association: protein-metabolite associations by manual literature curation
Measurement: association by literature curation

Genes (30):
- ABHD4 (abhydrolase domain containing 4, N-acyl phospholipase B)
- ATP10A (ATPase phospholipid transporting 10A (putative))
- ATP10B (ATPase phospholipid transporting 10B (putative))
- ATP10D (ATPase phospholipid transporting 10D (putative))
- ATP11A (ATPase phospholipid transporting 11A)
- ATP11B (ATPase phospholipid transporting 11B (putative))
- ATP11C (ATPase phospholipid transporting 11C (ATP11C blood group))
- ATP8A1 (ATPase phospholipid transporting 8A1)
- ATP8A2 (ATPase phospholipid transporting 8A2)
- ATP8B1 (ATPase phospholipid transporting 8B1)
- ATP8B2 (ATPase phospholipid transporting 8B2)
- ATP8B3 (ATPase phospholipid transporting 8B3)
- ATP8B4 (ATPase phospholipid transporting 8B4 (putative))
- ATP9A (ATPase phospholipid transporting 9A)
- CEPT1 (choline/ethanolamine phosphotransferase 1)
- NAPEPLD (N-acyl phosphatidylethanolamine phospholipase D)
- PEBP1 (phosphatidylethanolamine binding protein 1)
- PEBP4 (phosphatidylethanolamine binding protein 4)
- PISD (phosphatidylserine decarboxylase)
- PLD1 (phospholipase D1)
- PLD2 (phospholipase D2)
- PLD3 (phospholipase D family member 3)
- PLD4 (phospholipase D family member 4)
- PLSCR1 (phospholipid scramblase 1)
- PLSCR2 (phospholipid scramblase 2)
- PLSCR3 (phospholipid scramblase 3)
- PLSCR4 (phospholipid scramblase 4)
- PLSCR5 (phospholipid scramblase family member 5)
- PLTP (phospholipid transfer protein)
- SELENOI (selenoprotein I)

Set: PE(P-18:1(11Z)/20:4(5Z,8Z,11Z,14Z))
Link: http://www.hmdb.ca/metabolites/HMDB11418
